Term: ICD10:E03
Species: Homo sapiens
Database: DISEASES (Jensen lab), knowledge channel; confidence from 1 to 5

Genes annotated directly (1):
- SLC26A4 (solute carrier family 26 member 4): confidence 5, MedlinePlus

Genes annotated directly: confidence 5, MedlinePlus | confidence 4, UniProtKB-KW (12):
DUOX2, DUOXA2, IYD, NKX2-5, PAX8, SLC5A5, TG, THRA, TPO, TRHR, TSHB, TSHR

Genes annotated directly: confidence 4, UniProtKB-KW (7):
FOXE1, GLIS3, IGSF1, IRS4, KMT2D, NKX2-1, TBL1X
